Compound: parthenolide
Species: Homo sapiens
Database: DSigDB
Evidence: PubChem bioassay activity

Targets (22):
- ALDH1A1 (aldehyde dehydrogenase 1 family member A1): Potency 12.5893 uM; Potency 19.9526 uM; Potency 28.1838 uM
- AR (androgen receptor): Potency 6.6824 uM; AR Potency (uM) 8.41267 uM; Ratio Potency (uM) 12.6958 uM; Potency 23.9145 uM
- ATAD5 (ATPase family AAA domain containing 5): Potency 25.9185 uM
- ATXN2 (ataxin 2): Potency 22.3872 uM
- CFTR (CF transmembrane conductance regulator)
- CYP19A1 (cytochrome P450 family 19 subfamily A member 1): Potency 21.1317 uM
- CYP1A2 (cytochrome P450 family 1 subfamily A member 2)
- DRD3 (dopamine receptor D3)
- EHMT2 (euchromatic histone lysine methyltransferase 2): Potency 7.9433 uM
- GMNN (geminin DNA replication inhibitor): Potency 4.1095 uM; Potency 14.1254 uM
- IDH1 (isocitrate dehydrogenase (NADP(+)) 1): Potency 9.2 uM; Potency 16.3601 uM
- IL1B (interleukin 1 beta)
- MDM2 (MDM2 proto-oncogene)
- MDM4 (MDM4 regulator of p53)
- MITF (melanocyte inducing transcription factor): AC50_uM 4.91 uM; AC50_uM 5.01 uM; AC50_uM 7.5 uM; AC50_uM 22.95 uM
- PAX8 (paired box 8)
- SMAD3 (SMAD family member 3): Potency 12.5893 uM
- STAT6 (signal transducer and activator of transcription 6): Potency 7.9433 uM
- STK33 (serine/threonine kinase 33)
- TDP1 (tyrosyl-DNA phosphodiesterase 1): Potency 0.8913 uM; Potency 1.122 uM; Potency 4.6109 uM; Potency 5.1735 uM
- TP53 (tumor protein p53): Potency 12.5893 uM
- VDR (vitamin D receptor): Potency 22.3872 uM; Potency 35.4813 uM
